Term: follicular fluid
Species: Homo sapiens
Database: TISSUES (Jensen lab), knowledge channel; confidence from 1 to 5
Description: Follicular fluid is a liquid which fills the follicular antrum and surrounds the ovum in an ovarian follicle. This fluid is rich in hyaluronic acid.
Identifier: BTO:0004383
Parent terms: part of ovarian follicle
Aspect: BrendaTissueOBO

Genes annotated directly (1):
- APOH (apolipoprotein H): confidence 4, UniProtKB-RC
